# HLTF-AS1

Organism: Homo sapiens
Source: Enrichr library lncHUB lncRNA Co-Expression
Set type: genes whose expression correlates most with the named gene across public RNA-seq samples
Resource: https://amp.pharm.mssm.edu/lnchub/

Genes (100):
RBM12, NUP205, TSNAX-DISC1, EXOC5, PMS2, B3GALT9, KLHL27, OPA1, SKIC3, ARHGAP35, BBX, CEP97, ZXDA, RPEL1, ZNF699, LRRC58, RAB3GAP2, GSK3B, ANKRD17, GFM1, BLTP3A, ZSCAN20, ZBTB11, MTOR, EPRS1,
ANKUB1, HARBI1, PIK3R4, GANAB, FKTN, PRKDC, NUP133, KIF2A, UBXN7, IARS1, NAA35, HLTF, LTN1, TSGA13, ZFP91, ZNF805, ADAT1, DDX46, GMPS, GMCL2, MFAP3, NUP155, CSNK2A3, SMC3, TAF1L,
CHD6, ALG11, DDB1, FOXO3B, B3GALNT2, STAG1, DNAJC13, DHX9, SNRNP200, KLHL11, RFC1, SPDYA, ADNP2, ZNF148, TMED7-TICAM2, UBQLN1, DYNC1H1, ASXL2, SRPK2, GEMIN5, IPO9, CKAP5, CDC73, GTF3C4, TAF2,
CHD8, GIGYF2, HUWE1, ZFR, NUP153, CHM, SPRTN, INTS2, ZFP91-CNTF, ICE1, QTRT2, HMGXB4, COPB2, DHX36, KPNA1, MISFA, ATR, TOPBP1, ERCC4, RNF111, RBM27, ARHGAP19-SLIT1, MSH3, APPL1, BLTP3B
